# CRYBG3

Organism: Homo sapiens
Source: miEAA, NPInter mature

microRNAs (55):
- hsa-miR-106a-3p
- hsa-miR-106b-3p
- hsa-miR-1270
- hsa-miR-130b-3p
- hsa-miR-142-3p
- hsa-miR-144-3p
- hsa-miR-17-3p
- hsa-miR-181a-3p
- hsa-miR-181b-5p
- hsa-miR-181c-3p
- hsa-miR-181d-5p
- hsa-miR-193a-3p
- hsa-miR-20a-3p
- hsa-miR-20b-3p
- hsa-miR-2110
- hsa-miR-302a-3p
- hsa-miR-302b-3p
- hsa-miR-302c-3p
- hsa-miR-302d-3p
- hsa-miR-302e
- hsa-miR-3074-3p
- hsa-miR-3115
- hsa-miR-3123
- hsa-miR-3145-3p
- hsa-miR-3163
- hsa-miR-32-3p
- hsa-miR-372-3p
- hsa-miR-373-3p
- hsa-miR-377-3p
- hsa-miR-380-3p
- hsa-miR-4262
- hsa-miR-4289
- hsa-miR-432-3p
- hsa-miR-519a-3p
- hsa-miR-519b-3p
- hsa-miR-519c-3p
- hsa-miR-519d-3p
- hsa-miR-520a-3p
- hsa-miR-520b-3p
- hsa-miR-520c-3p
- hsa-miR-520d-3p
- hsa-miR-520e-3p
- hsa-miR-520g-3p
- hsa-miR-520h
- hsa-miR-526b-3p
- hsa-miR-543
- hsa-miR-548c-3p
- hsa-miR-548t-5p
- hsa-miR-563
- hsa-miR-580-3p
- hsa-miR-616-3p
- hsa-miR-620
- hsa-miR-888-3p
- hsa-miR-889-3p
- hsa-miR-93-3p
